# leukoencephalopathy, motor delay, spasticity, and dysarthria syndrome

Organism: Homo sapiens
Source: GenCC gene-disease validity submissions

Genes (1):
- EIF2AK1 (eukaryotic translation initiation factor 2 alpha kinase 1): limited (autosomal dominant, Ambry Genetics); limited (unknown, Labcorp Genetics (formerly Invitae)) PMID:25893121 PMID:32197074; limited (autosomal dominant, G2P) PMID:32197074

Identifier: MONDO:0030036
